abnormal tracheal smooth muscle morphology
Mus musculus, Mouse Genome Informatics, Mammalian Phenotype annotations of single-gene genotypes

any structural anomaly of the smooth muscle lining the trachea

Identifier: MP:0002284
Parent terms: is a abnormal smooth muscle morphology; is a abnormal trachea morphology

Genes whose perturbation gives this phenotype (3):
- Ano1 (anoctamin 1, calcium activated chloride channel): Ano1<tm1Bdh>/Ano1<tm1Bdh> PMID:18585372
- Notum (notum palmitoleoyl-protein carboxylesterase): Notum<em150Sinn>/Notum<em150Sinn> PMID:29428562
- Shh (sonic hedgehog signaling molecule): Shh<tm1Amc>/Shh<tm1Amc> PMID:9768363
